AT1G20910 (part 2 of 3)
Arabidopsis thaliana, AGRIS AtRegNet

DAP-seq targets, PMID 27203113, continued:
BHLH32, CYP86C3, AT4G02480, RR12, AT5G24735, AT3G45210, AT2G25697, AGP1, AT5G35615, AT3G33148, AAH, ALD1, AT4G16770, AT3G58193, AT2G18220, AT1G67950, AT2G25640, AT1G04040, LCR29, AT5G49710, AT5G24170, ASE1, AT3G20030, AT5G37470, CEF,
AT1G42230, AT5G23430, CYP86C2, AT2G23230, AT2G47550, AT5G41830, AT5G22850, AT2G28010, BPC4, AT3G28918, AT5G59100, DGK6, AT2G43880, SCL8, CDT1A, AT3G29762, AT5G49530, AT3G11680, AT4G27890, AT5G23400, AT3G48950, AT3G24180, AT3G13845, AT5G19700, WRKY3,
AT5G05030, AT1G04360, AT1G16000, AT3G27906, AT1G53010, AT5G26345, FAF1, AT3G26605, AT2G03990, AT5G41765, KING1, AT1G45150, AT2G03080, AT2G24510, AT5G26640, AT1G33370, AT1G28305, AT2G13190, MAPKKK18, AT4G08990, AT2G11190, AT1G67150, FAR1, AT3G28670, AT4G17000,
AT1G51310, AT4G04530, AT4G16745, EMB3147, AT5G53420, AT4G22870, AT1G68280, AT1G47485, AT4G14050, ATR2, AT5G28894, AT3G30147, HINT4, RPE, AT2G28620, GSTZ2, AT1G44835, SULTR1;1, AT2G05753, AT3G14560, AT5G48830, ABCB2, ALDH3H1, AT5G48310, EXL4,
ALMT6, AT5G35720, AT1G10720, ASD2, AT3G06570, AT1G14686, AT3G32925, SRO5, AT1G04650, AT2G28320, UGT84A4, AT3G49520, AT1G67250, AT5G03775, AT3G27350, AT4G08691, AT3G56870, AT5G35336, MPC, CNGC18, SULTR4;1, AIG2, LCR38, AT2G30460, MYB68,
AT4G15715, AT1G52050, AT3G32445, AT3G46600, LCR81, AGP31, MSRB9, AT1G44080, CYP96A7, AT1G44120, AT4G03700, AT5G28143, AT5G38285, AT1G36150, ORP2B, WRKY75, AT1G07128, YY1, AT5G26160, AT1G10640, PFK1, PSEUDOSRKA, DML2, AT3G33555, AT4G15590,
AT3G23300, AT1G36441, AGD1, WNK2, AT2G35075, GA20OX1, SHA, AT2G22720, AT1G71450, HPT1, AT2G22941, AT4G11175, AT1G36920, AT3G12010, RD21A, AT3G30335, AIR3, AT4G07515, AT3G11250, YUC4, AT3G49950, MLO8, AT3G01730, AT1G12080, AT5G29029,
AT4G16200, AT2G44030, AT2G02590, MIR161, AT2G31990, AT2G15610, XTH17, AT3G25400, AT3G44205, AT2G32140, AT2G09890, AT5G40981, AT1G36950, AT1G03830, AT2G05845, DIR6, AT4G27020, AT2G25320, PYL2, AT5G35805, AT4G03813, LCR1, AT5G56570, AT3G25080, AT5G04860,
AT3G44245, AT4G34450, AT3G42860, AT4G19500, CYP702A5, AT1G35340, ZFHD1, PEX22, AT5G37795, AT5G19590, AT3G43280, AT4G09170, AT2G04210, AT5G38620, AT2G18810, AT5G34905, MGDC, AT3G60800, D6PK, AT5G06800, CPK29, AT3G24610, IDD16, AT2G10020, TCP1,
ENT7, iqd17, PFK6, AT1G62030, AT5G36090, AT3G48640, AT4G17718, AT1G68400, AT5G50230, AT3G30875, AT1G36078, AT1G21480, EMB1030, AT5G45650, AT3G07380, AT5G56840, AT1G57780, AT2G07600, AT2G03570, AT1G37113, UNE2, HMGS, AAP5, AT1G80640, AT2G14520,
CLPP4, AT2G41451, AT5G26805, JAG, AT5G23212, AT5G48790, AT3G02430, AT5G45350, AT5G27970, AT1G26930, AT3G29255, AT3G11880, AT1G13755, AT3G44610, AT3G17710, UTR6, AT1G51330, ABCG9, AT1G78720, AT4G04960, IQD16, GulLO3, AT3G28530, AT2G35658, AT1G15620,
UBC25, AT3G47190, AT2G13000, AT2G31370, FRS8, AT1G65180, AT2G11165, PIP1;5, AT3G05685, AT2G11005, AT2G25409, AT4G13263, AT1G35170, VIM4, SMZ, BST1, AT2G07620, AT5G32613, AT5G57000, AT2G10557, AT2G03640, AT1G35690, AT2G23530, AT1G44140, AT1G32040,
pBRP2, MYB21, MIR866, PERK13, AT1G30030, AT3G03270, AT1G10310, AT3G59870, AT4G19430, AT1G06148, AT1G28591, AT3G47295, OBP2, AT1G63310, LHCB2.1, AT3G27884, XIG, AT5G04460, AT5G16680, cICDH, AT4G10910, AT2G20613, AT2G04500, RTL1, CDC2,
AT3G30416, LCR3, CYP71, ZCF61, PI4K GAMMA 7, AT4G01140, AT4G06598, AT1G72590, SAR2, AT1G34600, AT1G22120, AT4G26190, AT5G43640, PERK4, MDAR4, AGP14, AT5G23100, RAP2.4, TBL11, AT3G28690, AT2G11166, AT4G26040, SUC5, NEK6, AT1G35745,
WSD1, AT1G61850, AT1G75590, AMT1;4, AT5G32800, AT3G22810, AT5G44860, CMPG2, LSU1, APR1, AT5G09795, ARGAH2, AT4G33040, AT2G15555, AT2G03740, AT5G42620, AT4G08520, AT4G19410, AT5G34847, CER1, AT1G52390, AT5G46500, KCO6, AT4G24130, HAT14,
AT3G32455, CYP705A1, AT3G27590, PYD2, BGAL3, IIL1, AT5G45630, AT2G06880, AT5G42570, AT1G45207, AT4G14820, AT3G04990, EIR1, AT3G44326, AT1G61330, AT5G14140, SYP31, AT3G26530, AT2G12330, AT3G45460, AT4G14020, AT1G37012, BRCC36A, AT1G17744, SERAT2;2,
AT1G63840, AT1G27260, ACAT2, ECT9, ORP2A, DRT111, AT2G12630, CUL4, AT3G23175, AT5G35370, NUP155, AT1G08340, AT5G30584, AT5G28720, AT3G42471, AT5G41170, AT3G01326, AT3G32980, SAB, CAC2, CW7, ACS, SAG29, AT3G44140, BOP2,
ABF1, AT1G26880, AT2G07521, ELF4-L2, AT5G61605, AT5G44260, AT4G14200, AT1G31258, LBD11, NAC023, AT4G14105, AT3G33004, CAD5, AT4G28480, AT5G45240, CYP71B20, AT4G22050, AT5G52160, AT5G25950, FLA2, RSH1, AT3G29205, ACC2, RPL21C, MIR319b,
FMO GS-OX3, AT5G45200, AT4G19925, AT1G22230, AT4G17850, LHCB3, AT5G30495, MEMB12, AT5G10340, NP2, AT5G37030, AT5G06180, PLDALPHA3, AT3G52500, AT5G26692, AT1G45163, AT4G17810, TRM19, AT1G44770, AT1G66235, AT2G36730, AT4G12500, AT4G06635, GUT15, PGN,
AT1G23037, RTFL8, ABCI14, VTC2, AT3G43520, AT4G38700, CHX24, AT5G38290, AT1G23950, AT5G08650, AT5G07842, AT3G47910, SCPL43, LCR17, AT5G03330, AT4G03920, AT2G17410, AT4G06674, AT5G46560, AT4G00124, AT2G05190, AT4G06535, AT4G05240, HAM3, WOX4,
LysoPL2, AT4G28940, AT5G57130, AT2G04260, ATPMEPCRD, AT1G20690, MC4, GA20OX2, AT5G42350, AT1G19460, OFP7, AT1G13390, AT3G48515, AT5G19110, SPR1, AT1G48820, AT5G52840, AT4G07031, AT5G16453, AT2G05580, AT4G06568, AT1G48490, AT3G49200, AT1G42300, CIPK7,
AT2G36325, AT1G51970, TBL14, AT1G34240, AT1G31520, UBQ11, HB-2, ABCB23, AT2G14661, AGL79, CYP71A13, AT1G37000, AT5G35607, OCT4, AT5G35995, AT2G27950, AT2G15500, ABCI8, NET1C, TKPR2, AT5G42460, AT1G69680, AT4G08240, AT5G50040, GSTT3,
PP5.2, DCF, AT4G21360, AT3G25750, AT2G31040, AT4G01530, AT1G19840, AT1G67750, AT5G27037, AT3G06170, AT2G02050, DCP2, CYP705A32, AT3G25630, PME2, AT4G13245, SGP2, scpl10, ABCB9, CYCB2;1, AT3G61118, IRE1-1, AT4G03824, MYB30, AT3G42794,
LDL3, AT2G11010, UBC34, AT4G06527, AT3G12012, AT5G27800, AT2G17525, AT5G27930, PDIL5-2, NAC061, AT1G33950, AT5G40450, AT1G26750, AT5G10420, AT1G77830, AT4G31320, CYP89A7, AT4G09070, AT5G44820, AT3G30778, MUM4, AT4G04293, BGLU27, AT5G38565, AT4G10695,
LBD39, AGL75, AT1G32700, AT3G49770, HMT-1, AT2G05645, AT5G18750, AT2G41920, AT2G02330, NUDT17, ATERDJ2A, AT2G14846, AT3G19950, AT2G17705, CKL13, AT3G42720, AT1G44542, AT4G10603, AT3G03828, AMT1;5, BPC3, ARF20, AT1G27530, CYP94C1, GATA27,
AT2G14255, AT5G14690, MYB3R-3, XTH29, HON4, AT5G26740, AT3G17265, AT3G30834, EXGT-A3, VPS2.2, AT1G80910, ATPI4K ALPHA, AT3G11850, AT3G31317, LSH10, AT1G19170, AT5G36903, HERK2, HST, PLP9, AT1G35186, AT2G35470, AT5G09460, AT2G14320, AT2G14700,
AT3G49300, AT3G57890, DIN11, VIM1, AT3G10990, CEP2, AT3G16780, AT3G25680, AT5G28673, AT2G32500, AT2G03935, AT4G02110, PHO1, ZIFL2, MYB118, AT4G02880, AT2G39210, AT2G15025, LCR48, AT1G68260, AT5G38930, FRO1, EXO70E1, AT4G20320, AT5G37740,
AT1G31210, AT3G58676, FRS11, AT1G35830, ADAP, AT1G44000, AT4G24950, AT2G10830, AT5G35753, LAC1, AT5G23760, GUS2, MSH4, TXND9, UMAMIT22, AT5G25305, KNAT3, AT1G47435, AT4G03376, APK, AT2G03700, AT4G13160, AT2G07362, OTP85, AT4G11570,
WIT2, AT2G03972, AT5G15360, ATSIK, AT4G08038, AT4G09580, AT2G04460, KCS12, CIPK12, AT1G20740, AT4G00755, PAR1, ELF5A-1, AT5G47060, AT1G44224, AT5G28052, AT3G47610, MIR396a, AT2G03320, AT2G35590, LCR11, HSFA7A, AT2G13770, CYP71B19, ALY3,
UPL5, AT3G12510, AT2G03370, AT3G28590, UBC8, AT1G30240, XRN2, AT2G20562, LPP2, AT3G17155, AT2G17060, AT5G43830, PUP4, AGL83, AT4G35987, AL3, AT4G13630, RIN13, AT3G45243, AT1G22067, AT3G26747, CSI1, AT2G05294, CLE44, AT1G20040,
AT5G42320, SEH, AT2G20390, AT5G66440, AT5G27160, AT4G02910, AT4G19239, emb2444, AT5G11412, AT4G13990, MIR395d, AT4G10860, AT2G03291, AT2G24791, AT1G69910, MPK19, GDPD2, AT1G75610, PWD, GSTU21, PAL4, AT2G27440, AT5G64816, AT-HSFB2B, AT3G51950,
MUG1, LTP3, AT3G50250, AT5G34871, AMT2, ROT3, CS26, AT5G03345, AT5G38350, AT2G29670, U49.1, AT4G32330, AT1G70880, AT3G22345, AT5G65440, UGT84B2, AT1G70150, AT5G28890, AT2G11880, HESO1, AT4G08820, AT4G10970, AT1G21320, ARFA1D, ALY1,
AT1G13940, ORP4A, AT5G52815, AT5G44574, AT1G56480, AT1G33813, PR1, AT1G34020, AT5G57815, PAP5, AT1G75295, AT2G03960, AT5G28776, AT3G02900, AT2G04047, FER4, AT3G23470, EDD1, AT5G27870, AT1G73460, SS3, TT10, AT2G12770, AT5G28469, AT4G04547,
AT5G25020, AT3G31430, AT2G20080, AT1G29800, AT4G38100, AT3G44100, PP2-A3, AT1G03020, AT2G46550, AT1G65920, PIP2E, AT4G07970, ICE1, AT5G37240, AT2G04050, AT1G34300, AT2G04370, AT1G27660, OPT5, AT5G55060, AT5G54760, PNG1, AT1G43997, AT5G28262, AT5G62623,
AT1G12064, AT2G11271, DOF1, GH9B5, AT2G15260, JAL34, AT5G35890, AT2G10931, nPAP, AT1G43000, AT5G16460, KCS6, AT5G03905, AT2G39960, MEE62, AT5G24600, AT1G26940, AT4G06498, AT1G04390, KNAT7, AT5G23640, AT5G11730, CRF10, AT3G03410, IAA11,
SYTA, EXPB1, AT5G29560, PRXR1, EDA16, MED21, MAD1, BUD2, SUC6, ARI14, AT1G58400, AT5G36270, AT3G28270, AT2G39795, SBT4.12, AT5G28960, AT5G26233, SOL1, VEL3, AT3G28680, AT3G42800, AT5G28288, AT4G05087, AT3G53910, AT2G06020,
SAY1, AT2G05740, AT3G10974, AT5G41350, AT5G44562, AT2G17115, AT2G05960, AT2G21010, VSR4, VPS24.1, AT3G48650, AT2G22070, AT3G02160, AT3G30715, AT1G07280, AT5G34780, AT2G38300, ISU1, AT1G28280, AT5G27035, AT5G19760, AT2G10740, AT4G04426, AT5G35912, TPS11,
AT3G42206, AT3G27700, AT3G03350, RXF12, AT1G72410, AT5G54530, AT3G22970, AT3G44060, AT4G13730, AT1G15430, HAF01, AT4G05150, AT2G14550, AT1G42270, AT4G11000, TOPP7, LHT1, AT1G34419, AT2G43120, CYC3B, AT3G42190, PIRL9, AT3G55580, AT2G13463, AT4G06538,
AT2G11820, MLO12, AT1G10020, TLP6, AT2G12945, AT3G30705, LCR39, AT1G58130, AT3G28321, AT2G23330, AT3G24216, RECQSIM, AT1G56670, FUT3, AT3G31450, AT3G59430, RLP6, AT4G39630, AT3G46080, PAP23, AT5G15260, AT5G26840, AT5G37560, UCL1, SEC5B,
CYCD4;1, AT2G25687, KAT5, AT2G11140, AT1G62520, AT3G27835, WDR5a, AT5G64650, ERF14, AT1G13130, AT5G53340, AT4G08570, LPR1, AT1G07710, AT3G43425, EGY1, AT2G27775, AT2G02780, AT2G10040, AT3G45120, ABF4, AT4G01350, GER1, AT3G28295, AT5G03837,
AT2G01510, AT3G48235, AT5G56730, AT4G28000, AT1G29020, AT2G05330, AT1G48730, AT3G28490, AT5G46140, AT5G34829, AT4G21105, SUVH7, AT3G58660, AT1G41893, AT5G33251, AT4G02120, DML1, AT3G27030, ABCG38, AT5G53570, AT3G10460, AT2G02440, CYP76C1, AT2G06985, FAB1A,
GSL04, AT3G32425, ASL15, UBP9, JAZ3, AT1G35900, AT5G37175, AT5G27345, AT5G39330, AT5G64690, AT1G26773, AT1G48230, WRKY64, GRF3, MDO1, SMT3, AT3G44240, AT3G32305, AT5G25360, ASHH1, AT2G09795, AT4G03950, AT2G25380, RR13, AT2G26520,
AT3G20460, AT5G35180, EHD2, ICL, AT2G16930, AT3G12587, AT3G28020, FBL17, SIS, AIB, IPT8, TPS03, AT3G11920, AT5G32825, AT5G25102, AT1G36700, scpl21, AT4G06536, WRKY17, AT4G08510, AT3G02500, TLP11, AT1G68500, TOM2A, AT2G15170,
AT5G35930, AT3G28800, DGK5, AT2G20050, AT4G34065, AT5G25170, AT1G34640, DIP2, TUB9, GH9B17, TEM1, AT5G15740, MAKR1, BAM3, AT1G30760, PSKR2, AT2G47820, NRP1, AT2G15330, RGLG2, AT2G10253, AT3G07510, AT1G49260, VPS28-2, AT1G68470,
AT5G58530, SNF7.2, CRCK3, AT5G05650, AT5G25955, AT4G11100, AT4G09640, CEV1, MYB28, AT5G26673, ARG1, TAA1, AT3G26910, AT5G51910, AT4G12065, HDG8, CYP81F2, AT1G20240, AT3G45990, AT2G43860, AT3G59240, AT2G35220, AT1G67050, AT1G77580, AT5G37330,
AT1G77200, BMY2, AT3G24255, AT5G57710, AT3G43251, AT4G13530, AT5G28470, AT5G35932, STK, AT5G47510, THO1, BGLU24, AT5G26286, AT2G10450, AT5G54940, ATCTH, AT2G02410, PPOX, GDU3, AT3G07010, AT5G36900, AT3G58510, AT3G44235, AT3G18800, AT5G23390,
AT2G29995, FU, AT3G47490, AT5G37990, AT1G33740, AIG1, AT4G05145, AT1G56300, AT5G48595, AT1G75760, AT3G27283, AT3G44640, AT4G09790, SLD1, AT3G16900, AT1G32730, NF-YC6, TCP5, AT3G44005, AT3G27425, HWI1, AOP1, PNC2, AT1G52450, AT3G29680,
AT5G38005, AT4G16024, SNRNP-G, AT1G60760, CYP71B28, AT1G58110, AT2G04540, AT3G19410, AT4G03740, AT5G28200, AT3G09060, FZR2, AHL22, APS2, AT1G36485, AT4G18860, AT5G33410, AT4G13440, RL6, MUB6, AT1G60150, AT1G50760, AT1G45403, AT5G19500, AT4G33870,
AT2G14990, RABG3A, AT1G77525, AT3G25640, AT1G60095, AT1G69550, AT1G30340, AT4G10600, PSS1, AT4G08550, LUG, AT5G02230, AT4G09690, AT5G33000, EML2, TRM33, PIP1;4, AT1G79120, DWA1, AT5G45280, AT5G39600, AGL33, AT1G35630, AT3G52360, AT3G28660,
SIM, AT4G18590, AT4G08340, AT5G23235, AT5G13360, AT1G42450, AT4G12360, AT3G43540, AT1G47940, AT1G57700, MYB86, AT1G65845, IGMT2, AT1G03660, AT1G51240, AT2G28400, AT5G21280, Tudor2, Cand8, MAPKKK6, SYN2, CYP81D11, LTP12, CYCB1;5, AT3G52705,
AT2G16730, AT2G19150, HSP70, NAC046, CSN5A, MBD13, AT5G28671, AT3G24614, SQP1, AT3G43583, AT3G50050, GILT, AT2G14830, AT2G21850, AT5G42690, AT5G10950, STY8, AT3G30370, AT5G10660, AT4G34800, AT2G05435, AT3G53630, AT1G35500, AT2G16860, RTFL16,
AT4G24200, AT2G46420, AT3G30690, AT2G11440, AT1G63220, AT2G26050, RBL14, AT4G33720, AT5G28050, AT4G11750, AT5G34869, MEE45, G18E, SUC1, AT1G23450, XTH31, AT5G48710, AT1G50410, AT4G36180, BGLU21, UBA 2, AT4G32295, ACP4, AT1G03743, AT2G32340,
AT4G07803, AT4G04590, AT4G24973, YAB5, NRT2:1, AT4G08860, LCR27, RCD1, AT3G29774, AT1G53620, AT1G31550, AT1G47465, RGXT1, AT5G28000, GPX6, AT1G49900, SOG1, AT2G35260, AT5G28040, AT1G28080, AT4G08540, AT5G04267, AT1G52110, AT1G21928, AT1G06020,
VEL2, APRR6, AT3G59670, AT3G18860, AT1G66820, AT3G14855, AT2G25690, AT1G29195, AT4G30040, AT5G35140, CCR3, AT2G34350, ATPMEPCRC, AT5G50930, AT1G64840, AT2G10160, CKX2, AT2G28510, AT2G42330, AT2G03920, AT1G62480, AT1G60460, AT4G00891, AT1G05291, CER4,
AT3G18600, MYB122, AT5G57070, AT3G45230, AT4G37880, UBP20, AT1G35980, AT4G16240, AT2G35310, AT5G12010, TPPE, WRKY61, AT3G22340, WAVE2, CYCD3;1, AT1G34440, AT3G17340, HB21, NRPD2A, AT5G36010, AT2G15580, AT5G39850, AT1G65541, AT1G06640, NF-YA7,
LCV2, AT1G56620, AT5G44375, AT3G29570, LBD26, AT2G04135, AT2G24170, CBSX6, WIP3, AT2G18910, AT5G23250, SFP2, AT5G26262, AT2G23920, AT3G30835, AT2G17830, AT3G23510, AT5G41400, LAG13, AT1G07940, AT1G35920, AT1G64380, AT5G37017, AT1G54445, AT2G11800,
AT4G29440, WRKY18, AT1G47900, AT1G13720, ASG1, LCR84, UND, CDC20.1, AT3G61290, PnsB3, AT5G11940, AT2G16016, AT4G22545, AT1G35435, TPPD, AT5G35348, AT1G06100, AT3G30747, AT3G50030, TO2, AT1G53050, UVH3, ORP1C, CID6, AT4G10290,
RAD51, AT1G34470, AT3G07280, AT4G23730, AT2G31690, AT2G17033, AT1G70944, AT5G54200, VFB3, AT5G61190, ATM2, AT2G18310, AT3G22100, ATML1, AT2G28920, PUM4, KPHMT1, AT3G25700, PP2C52, BTS, AT3G16080, AT1G12010, GAUT14, AT2G01820, NAC083,
AUF2, BLH8, AT4G19220, MEKK1, AT1G72510, RABG3E, AT5G58900, AT4G19480, AT4G06494, VAMP713, AT2G38890, TINY2, AT2G33490, GLR2.9, HDA15, bZIP42, AT1G31355, AT1G62421, UKL3, AT2G36580, AT1G44286, AT1G44020, VAM3, AT3G57310, AT4G23500,
AT1G35480, AT5G32440, AT2G11235, PFA-DSP4, AT1G20180, AT5G22791, YUC10, AT1G67820, AT2G47660, VPS60.2, VSP2, AT4G03420, NOI, CYCA1;1, bZIP6, AT1G32780, AT4G31680, AT3G05640, AT4G12520, HSFA1D, AT4G05091, ATP5, AT4G34750, AT4G30400, AT5G65170,
AT4G10450, AT3G12410, AT1G20130, AT2G12340, AT2G26790, PGY2, AT3G42316, AT2G05830, AT1G51820, AT1G74490, CMT1, AT3G51110, AT1G67190, AT1G24300, DGL1, AT4G24590, MYB42, AHP4, DAR2, AT5G30390, AT2G02290, WPP3, AT1G46336, AT5G61670, AT1G51990,
MAM1, AT5G49640, AT4G16195, AZG2, AT1G57760, AT5G39450, GAE5, AT2G15600, AT5G05050, AT3G42180, PDIL5-3, AT4G13650, MBP1, AT3G49210, XBAT31, SOS3, AT4G08430, AT2G10480, AT3G55960, AT3G29260, AT2G07700, AT1G51030, HVT1, AT2G10420, AT1G35710,
AT5G10750, AT1G48290, AT1G65830, AT5G35130, UBC6, TPS04, AT3G47400, CKX3, AT5G21060, AT4G00225, UMAMIT38, AT4G34920, RAB28, AT2G05010, AT2G30810, AT2G22790, AT5G39095, AT2G40530, AT4G06750, AT5G22860, MSRB6, AT1G15560, AT2G13160, B160, AT5G18633,
AT1G18290, AT4G27850, AT1G47813, AT1G78330, AT3G16555, FBS3, PIP2A, AT2G02620, AT1G69800, AT4G36510, AT5G38200, PDK, AT1G72141, scpl38, ATOZI1, VATG3, AT4G07390, ARI3, AT1G46192, AT5G35580, SDG25, PERK1, LCR5, AT5G25420, AT1G65820,
AT5G23710, UCNL, AT3G09735, AT5G19095, AT1G20320, AT2G26695, AT1G77770, GL3, UKL2, AT5G54520, STI, MYB112, AT1G34160, AT5G51630, AT5G18310, NAC073, MYB78, ALB1, DOF4.5, AT1G42595, ROPGEF4, AT2G34730, AT3G48760, UGT84A3, AT3G23450,
APL, AT5G60000, CIPK8, AT5G51500, AT1G38140, AT4G20880, AT1G33940, AT3G50940, AT5G52740, GLIP1, AT3G42472, MIR158b, TPPJ, AT5G24240, GH9C3, ATX1, AT5G41180, AT1G67800, AT2G15780, AT5G35111, AT4G08710, Sadhu4-2, CYP82C3, AT5G53451, AT4G14746,
AT2G27930, AT5G42530, AT3G61500, AT1G33090, TOR1, TAF7, AT1G08940, AT3G59020, AT5G57510, JMJ14, AT3G26720, AT2G22340, AT3G44280, AT2G46670, AT1G67400, KNAT1, AT3G53010, AT2G44760, CYP702A3, THIC, AT5G53780, AT5G35608, AT1G78355, AT5G24510, AT5G46840,
AT3G07340, UGT72E3, AT4G28775, NAC014, RBOH F, AT5G28715, RHC1A, AT2G38710, AT5G54240, AT3G49040, PGP10, AT3G29060, AT5G23955, AT5G38020, PIT1, AT1G54890, AT4G05494, ATS, AT3G19360, HCC2, AT4G11560, AFO, ATMAP4K ALPHA1, AT2G23834, EXPA23,
AT1G29080, BAS1, EXO70F1, LAS1, AT5G23700, ADT4, TRZ1, AT2G40310, AT3G17050, EMB1025, AT3G46610, AT2G18090, CYCT1;1, ATPC1, NAS4, AT3G43230, AT5G38610, PDLP1, AT4G08160, AT3G30170, AT5G49860, UGT72E2, AT5G15140, AT5G11960, SHP2,
AT1G63295, AT3G43980, GolS5, AT1G12015, AT3G03000, AT3G30839, ATXR6, HXK3, AT2G30120, AT5G54569, TH7, AT5G54480, AT3G24068, AT1G66130, AT3G30836, TOM6, AT3G26147, PSBY, AT1G67170, AT5G40605, GME, AT4G11030, AT2G38160, MIR426, TT16,
AT5G27490, AT2G16340, FBH3, AT4G20250, RPL3B, GPT1, AT1G36272, CRF11, ASG8, WRKY12, AT3G14820, AT1G36740, AT2G12660, GSL05, AT2G12646, ATMIN7, AT2G05360, AT2G41050, AT4G03310, UMAMIT8, AT3G43620, AT3G28940, AT5G06685, AT1G07580, AT5G35460,
AT3G60440, CDPK2, SAT32, SQE6, AT1G21440, AT5G60380, APT4, AT1G20790, MHK, AT2G11170, AT1G35333, AT2G04100, AT4G10030, NMT2, AT5G35945, PRT1, AT2G05970, AT2G22620, RPL, AT5G40620, MGP, AT1G70420, ARFB1B, AT3G31996, AT1G76610,
NPR1, HXK2, Kin3, AT1G26620, AT3G06520, AT3G58250, AT4G04320, AT2G12670, AT1G66930, AT3G32917, AT3G16280, PGA4, AT1G31175, AT3G29034, ROPGEF13, CBL2, AT4G13955, AT5G38840, AT1G68600, CYN, AT1G77940, ACA2, AT2G30020, TAS1C, UGT76D1,
PAO4, AT5G23240, AT1G56423, AT5G48750, GH9B18, AT4G05095, LATE, AT1G41920, AT3G43670, SEP1, AT1G29870, AT2G37420, AT3G44171, EXO70H5, AT5G33300, UBP10, AT5G07675, AT1G51890, AT4G10890, AT4G06646, AT2G38823, AT4G11310, AT5G26890, ERS2, UMAMIT41,
AT3G42475, AT2G04033, AT2G13706, AT5G37000, AT4G34810, ABIL3, AT5G42591, TOM5, AT1G72080, VFB1, AT5G47050, AT1G25682, PAT1, AT1G61640, AT1G64420, ABCB22, AT5G43745, AT1G32260, AT1G51200, AT3G51410, AT4G15563, AT1G32690, AT1G27565, AT1G70740, ALDH12A1,
AT2G06560, MYB37, AT5G18490, AT2G13116, PP2-B7, AAR3, AT1G52905, AT5G39365, AT2G29210, AT3G30400, AT2G27130, AT1G67480, PHOS34, AT1G55550, AT5G25410, MAG2, FH8, GSTU8, AT5G53540, PCN, AT5G56190, SCL33, HEXO3, TRM8, AT5G25615,
AT5G24915, AT2G06166, AT1G76230, CLE7, AT4G07770, AT2G21840, CYP71B35, AT5G36000, AT3G50022, 5-FCL, AT1G78480, CYT1, ckl8, AT5G07770, AT1G11620, AT2G44090, AT1G13880, AT3G17190, LPLAT2, AT2G07550, AT3G01160, AT5G52272, AT5G34560, AT1G42420, AT2G44930,
AT4G03380, AT5G28056, AT3G47965, AT4G05500, LCR53, AT3G44935, AT1G36100, AT5G28463, AT3G47920, WRKY38, AT5G50050, AT2G33830, AT5G40150, PPD1, AT2G15950, DOF2.4, AT2G11600, AT3G22550, AT5G46030, SCRL6, ROF1, CYP71B21, AT4G10330, AT1G44820, AT2G05640,
GSTU27, AT5G42190, AT2G15250, AT5G11425, NUDT4, AT5G64420, AT1G58320, AT1G15680, AT5G09463, AT4G04925, CAX2, ATL5, AT3G60690, OCT6, ALF5, bZIP23, AT1G05785, TH1, CYCA3;3, AT3G43900, SK1, LCR13, AT3G42460, SK11, AT5G37980,
CLE5, AT1G35590, AT3G22961, AT4G06522, LOG9, AT3G04854, IPK1, AT5G28442, AT5G40270, AT4G13100, NAC080, AT3G49880, AT2G32030, AT1G42220, RABA3, AT4G10700, AT2G15345, AT2G13180, HTB2, AT5G42565, CSTF77, AT5G39640, AT1G73210, LBD41, SDR1,
AT5G40040, AT1G67340, CP1, AT1G27040, AT1G59920, GRP19, AT3G30685, CKL6, AT3G57630, TCX2, AT3G58860, AT2G27315, AT5G49870, AT4G14743, AT3G62650, CTF2B, RTFL2, HAT22, AT3G43832, AT2G21780, CRK39, AT5G45290, AT2G16240, AT3G42721, AT3G30310,
CYP711A1, TET8, PUP3, SVB, ADS1, ALP, AT3G32032, HSD6, AT5G33420, AT4G07496, AT4G39720, AT1G35614, AT5G13825, AT3G15490, HSFA6B, CYCT1;3, IDD1, AT5G26810, SK16, FRD3, PAP19, AT5G07960, AT5G47420, AT4G04880, AT2G34580,
AT2G14370, AT5G01890, AT1G18120, AT2G11910, AT1G43897, NAI1, AT4G33890, AT1G62770, AT1G43005, AT1G04880, AT1G42520, AT3G60238, AT4G14165, AT2G12780, AT5G26270, AT1G75717, AT4G07812, AT3G48208, AT1G50870, TRX3, AT3G13590, AT5G42290, AT1G68390, AT1G60480, AT1G42460,
AT5G42830, AT3G45680, AT5G35510, IQD19, AT2G10030, AT3G33103, AT5G28495, ALY4, AT5G37380, AT5G62950, Erv1, AT1G44070, AT5G37590, ACO3, RALFL22, AT1G53282, AT1G42655, AT3G23530, LAC2, LBD20, AT2G19090, AT4G13110, AT3G05935, BAG1, AT5G52760,
AT5G62370, AT2G22807, AT1G62970, NAC095, AT1G08040, MC5, AT5G02330, AT1G07760, LYK4, AT3G42835, E1 ALPHA, PAB3, MYB77, HDA6, CEST, TIP4;1, AT1G32020, CHIA, AT1G45010, EPF2, AT5G44570, AT2G21340, AT3G42251, AT5G42640, AT5G38750,
PAO5, AT5G37351, AT2G36220, AT2G06450, AT2G34010, AT3G47680, CLE4, AT4G09870, AT3G10195, AT5G40800, AT5G23180, UBQ12, AT3G31320, AT1G03280, AT1G05805, ARSK1, PG2, AT3G42830, PAB5, CLE10, LARP1c, HB24, AT4G19750, AT5G52070, CYP705A16,
NAC3, AT5G65340, AT2G23840, AT3G25840, CYP705A12, AT3G05610, AT1G79070, AT1G64563, AT3G32164, AT5G65370, SOS4, AT2G03660, AT3G24120, AT2G42425, AT1G23030, CAX3, AT4G32240, AT4G10620, AT3G47280, INT2, CPL3, AT3G03620, AT2G23860, AT3G44970, AT5G55896,
AT2G27430, AT2G26810, AT2G16840, ABCG34, AT5G35525, ACD6, SBT4.13, AT4G09160, AT2G16670, NDL1, CSN6B, AT5G35050, AT1G33770, AT3G50620, WRI1, AT3G43128, CLE43, MIR406, SEC15B, ALPHA-SNAP1, VHA-A2, AT5G11220, AT1G70080, NUB1, DHNAT2
